PIP(18:0/18:3(9Z,12Z,15Z))
Homo sapiens, Harmonizome dataset HMDB Metabolites of Enzymes

Link: http://www.hmdb.ca/metabolites/HMDB09953
Set type: metabolite
Association: protein-metabolite associations by manual literature curation
Measurement: association by literature curation

Genes (80):
- TPTE2 (transmembrane phosphoinositide 3-phosphatase and tensin homolog 2)
- PIGH (phosphatidylinositol glycan anchor biosynthesis class H)
- CAVIN2 (caveolae associated protein 2)
- PLCD4 (phospholipase C delta 4)
- PLA1A (phospholipase A1 member A)
- PLSCR4 (phospholipid scramblase 4)
- ATP11B (ATPase phospholipid transporting 11B (putative))
- PIGZ (phosphatidylinositol glycan anchor biosynthesis class Z (Gwada blood group))
- PTDSS2 (phosphatidylserine synthase 2)
- PIGA (phosphatidylinositol glycan anchor biosynthesis class A)
- ACAP1 (ArfGAP with coiled-coil, ankyrin repeat and PH domains 1)
- ATP8B4 (ATPase phospholipid transporting 8B4 (putative))
- PIGY (phosphatidylinositol glycan anchor biosynthesis class Y)
- PLCG1 (phospholipase C gamma 1)
- ASAP1 (ArfGAP with SH3 domain, ankyrin repeat and PH domain 1)
- PLCH1 (phospholipase C eta 1)
- PIK3CG (phosphatidylinositol-4,5-bisphosphate 3-kinase catalytic subunit gamma)
- PLCXD2 (phosphatidylinositol specific phospholipase C X domain containing 2)
- PIGX (phosphatidylinositol glycan anchor biosynthesis class X)
- PISD (phosphatidylserine decarboxylase)
- ATP10B (ATPase phospholipid transporting 10B (putative))
- PIGG (phosphatidylinositol glycan anchor biosynthesis class G (EMM blood group))
- ATP9A (ATPase phospholipid transporting 9A)
- PLEKHA8 (pleckstrin homology domain containing A8)
- INPPL1 (inositol polyphosphate phosphatase like 1)
- PIGM (phosphatidylinositol glycan anchor biosynthesis class M)
- PLSCR2 (phospholipid scramblase 2)
- ATP8B2 (ATPase phospholipid transporting 8B2)
- PIK3C3 (phosphatidylinositol 3-kinase catalytic subunit type 3)
- PIGU (phosphatidylinositol glycan anchor biosynthesis class U)
- PLCXD1 (phosphatidylinositol specific phospholipase C X domain containing 1)
- PLCH2 (phospholipase C eta 2)
- PLSCR1 (phospholipid scramblase 1)
- PIGO (phosphatidylinositol glycan anchor biosynthesis class O)
- ATP10D (ATPase phospholipid transporting 10D (putative))
- PLTP (phospholipid transfer protein)
- PIGS (phosphatidylinositol glycan anchor biosynthesis class S)
- PIK3CA (phosphatidylinositol-4,5-bisphosphate 3-kinase catalytic subunit alpha)
- PITPNM2 (phosphatidylinositol transfer protein membrane associated 2)
- ATP8B1 (ATPase phospholipid transporting 8B1)
- PITPNA (phosphatidylinositol transfer protein alpha)
- PIGL (phosphatidylinositol glycan anchor biosynthesis class L)
- PLCXD3 (phosphatidylinositol specific phospholipase C X domain containing 3)
- PLCG2 (phospholipase C gamma 2)
- PIGN (phosphatidylinositol glycan anchor biosynthesis class N)
- PIGV (phosphatidylinositol glycan anchor biosynthesis class V)
- PLCZ1 (phospholipase C zeta 1)
- PITPNB (phosphatidylinositol transfer protein beta)
- PIK3CB (phosphatidylinositol-4,5-bisphosphate 3-kinase catalytic subunit beta)
- ATP11C (ATPase phospholipid transporting 11C (ATP11C blood group))
- PITPNM1 (phosphatidylinositol transfer protein membrane associated 1)
- PLCD1 (phospholipase C delta 1)
- PITPNC1 (phosphatidylinositol transfer protein cytoplasmic 1)
- PTEN (phosphatase and tensin homolog)
- PIP4P1 (phosphatidylinositol-4,5-bisphosphate 4-phosphatase 1)
- PIGQ (phosphatidylinositol glycan anchor biosynthesis class Q)
- PIGC (phosphatidylinositol glycan anchor biosynthesis class C)
- PLCB3 (phospholipase C beta 3)
- ATP8A1 (ATPase phospholipid transporting 8A1)
- PIGB (phosphatidylinositol glycan anchor biosynthesis class B)
- PLSCR3 (phospholipid scramblase 3)
- PLCB4 (phospholipase C beta 4)
- PIGT (phosphatidylinositol glycan anchor biosynthesis class T)
- ATP11A (ATPase phospholipid transporting 11A)
- ATP8A2 (ATPase phospholipid transporting 8A2)
- PIK3CD (phosphatidylinositol-4,5-bisphosphate 3-kinase catalytic subunit delta)
- ATP10A (ATPase phospholipid transporting 10A (putative))
- PREX1 (phosphatidylinositol-3,4,5-trisphosphate dependent Rac exchange factor 1)
- PITPNM3 (PITPNM family member 3)
- PIP4P2 (phosphatidylinositol-4,5-bisphosphate 4-phosphatase 2)
- PTDSS1 (phosphatidylserine synthase 1)
- PIGF (phosphatidylinositol glycan anchor biosynthesis class F)
- PIGW (phosphatidylinositol glycan anchor biosynthesis class W)
- PLCD3 (phospholipase C delta 3)
- PLCE1 (phospholipase C epsilon 1)
- INPP5D (inositol polyphosphate-5-phosphatase D)
- ATP8B3 (ATPase phospholipid transporting 8B3)
- PLCB2 (phospholipase C beta 2)
- PLCB1 (phospholipase C beta 1)
- PLSCR5 (phospholipid scramblase family member 5)
